Organism: Homo sapiens
Source: GenCC gene-disease validity submissions

Genes (1):
- RAD51D (RAD51 paralog D): definitive (autosomal dominant, ClinGen) PMID:10749867 PMID:11751635

Disease: RAD51D-related cancer predisposition
Identifier: MONDO:0700274
